cellular response to virus
Homo sapiens, miEAA, miRPathDB GO Biological process mature

microRNAs (3):
- hsa-miR-3690
- hsa-miR-4790-5p
- hsa-miR-320c
